Transcription factor: HOXD10 (homeobox D10)
Species: Homo sapiens
Database: ChEA3 tissue library, colon
Content: genes co-expressed with the factor in samples of this tissue

Co-expressed genes (300):
HOXD13, HOXD9, HOXD11, HOXD12, SLC25A27, DYNC1I1, SORBS2, REEP1, DDO, RARB, PLA2G5, GOLGA1, FAM178B, NRP2, ZNF25, SMAD9, C1QTNF7, IGF1R, FBXO47, PCDHA6, RP11-108F13.2, CYP2A7, CFAP91, FMO9P, TTLL11,
SMYD1, RIMKLBP1, POPDC1, NANOS3, FAT4, FRG1FP, SCG2, DLX3, EVX2, PPP1R12B, GAB1, DCHS1, TAPT1, ANKRD34A, TPO, FYCO1, NAV2, NXPH3, NECAB1, ZC3H7A, RHOBTB1, RP11-542C16.2, MAP9, NAP1L5, ADAMTSL1,
LMO3, HOXD4, HLF, TSHZ1, ZNF436, TUB, CTD-3035D6.1, CCDC50, RPL41P1, CFAP184, THRA, FAR2P2, TMEM267, FZD1, PARVA, PELI2, RP11-231P20.6, NOX4, ITGA9, CLUL1, GLRA2, EIF1P3, KCNQ4, PAPPA2, KANK1,
WIF1, NEO1, SLC2A12, STRN, EN1, KIF13A, KLHDC2, AOC4P, FOXP2, NCOA1, RIMKLB, SUGT1P2, ITGA1, EIF5AP2, CA8, ARHGAP31, PTGFRN, NID1, RP11-148O7.2, FAM171A1, SLFN12, H4C13, H2BC19P, PLXNB3, PCDHGB1,
KCTD10, SVIL, MPDZ, CH17-385C13.2, AKT3, ARMCX1, ARNT, DPYSL3, ROR2, SKIC3, CAVIN2, LRIG1, THBS4, ATPAF1, SORBS1, ELOCP11, ELOCP16, PDZRN3, KB-226F1.4, ST6GAL2, RP11-51L5.5, ELOCP15, ELOCP8, TCF4, NRN1,
MTND5P40, AC023347.2, NRTN, GLDN, TMPRSS11BNL, CTD-2207O23.12, RAPGEF4, MUC12, TMX4, RP11-101E3.5, ADD1, WWTR1, EML1, CACNA1C, ZNF704, FAM193A, CPXM2, KANK2, PGM5, SIK2, KRTAP19-5, SCGB1D2, NXF2, POGZ, DLX5,
SERF1AP1, RBPMS, TMEM35A, TREM2, AC074290.1, RBMX2, PPP1R1A, KCNMA1, RP11-488C13.1, CALML3, NXF2B, NDNF, PCDHGA9, SPEG, BMPR2, CPLX2, RSRP1, LHX1, AFDN, NEDD4L, FBXL9P, AR, MSRB3, INSL5, SMARCA2,
AC009336.19, FBXL7, PNMA1, CRAMP1, CPED1, FNBP1, RAMP3, EFCAB14, REREP2Y, TRIM9, SYNC, PRUNE2, SLAIN1, JCAD, AMOT, GNAQ, MTMR12, DSG1, PRKCA, ZNF628, PCP4, DSTN, PDLIM3, OBP2B, RP11-627D16.2,
GUCY1B1, RP1-81D8.4, LAMA4, RETNLB, SCARF2, DIXDC1, ATP1A2, FERMT2, TLE1, TENT5D, SEPTIN2, RYR2, CACNA2D1, SOX7, MAPKAP1, MAGEA13P, CNN3, RAP2A, RP5-859I17.2, ACACB, MID1, ANTXR2, HMGN1P16, CEP68, ZNF461,
CFL2, PGR, PCDHB15, PRKD3, ARHGAP6, RP11-693N9.2, SEMA3C, AC112198.1, HDLBP, CTIF, INHBB, CADM1, ANGPT2, TLN1, B3GNT7, PCDHGB7, PROX1, ZNF300, PARD3, NKD1, REREP1Y, ARHGEF7, ANKS1B, PCDHGB2, ZFYVE1,
ESM1, NUMA1, AC098614.2, SLMAP, SLC35G2, SETBP1, RP1-28C20.1, SEMA3E, AC119403.1, VEZT, RNF185, KLF9, JAZF1, ZNF532, PPP1R12BP2, AMOTL1, KCTD12, PTPRM, CCNY, RUFY3, TENM3, PARD3B, DYNC1I2, SOX14, ITGB1BP2,
CLDN8, SH3PXD2A, MTCL1, FHL1, RP11-339B9.1, DAPK1, RPSAP36, GRB10, CETP, ROM1, CHMP3, SP9, IL6ST, USP17L19, ACVRL1, RNF150, TNS1, RP11-471M2.4, PHLPP1, FBXO32, RP11-467I20.4, ALK, ATP2B4, CILK1, LIX1L
